# endosomal transport

Organism: Danio rerio
Source: Gene Ontology annotations
Aspect: biological process
Evidence codes: IBA biological aspect of ancestor; IEA electronic annotation; ISS sequence or structural similarity

The directed movement of substances mediated by an endosome, a membrane-bounded organelle that carries materials enclosed in the lumen or located in the endosomal membrane.

Genes annotated directly (7):
- als2a (alsin Rho guanine nucleotide exchange factor ALS2 a): acts upstream of or within, ISS | involved in, IBA
- ap5b1 (adaptor related protein complex 5 subunit beta 1): involved in, IEA; IBA
- ap5s1 (adaptor related protein complex 5 subunit sigma 1): involved in, IEA; IBA
- coro1ca (coronin 1Ca): involved in, ISS
- lamtor1 (late endosomal/lysosomal adaptor, MAPK and MTOR activator 1): involved in, IEA
- snx27a (sorting nexin 27a): involved in, IEA
- washc1 (WASH complex subunit 1): involved in, ISS

Genes annotated directly: involved in, IBA (20):
- als2b (alsin Rho guanine nucleotide exchange factor ALS2 b)
- ap5m1 (adaptor related protein complex 5 subunit mu 1)
- arl8a (ARF like GTPase 8A)
- arl8ba (ARF like GTPase 8Ba)
- arl8bb (ARF like GTPase 8Bb)
- bloc1s2 (biogenesis of lysosomal organelles complex 1 subunit 2)
- eps15l1a (epidermal growth factor receptor pathway substrate 15 like 1a)
- itsn1 (intersectin 1 (SH3 domain protein))
- itsn2a (intersectin 2a)
- reps1 (RALBP1 associated Eps domain containing 1)
- reps2 (RALBP1 associated Eps domain containing 2)
- si:ch211-11k18.4 (si:ch211-11k18.4)
- snapin (SNAP associated protein)
- snx18a (sorting nexin 18a)
- snx9a (sorting nexin 9a)
- snx9b (sorting nexin 9b)
- washc4 (WASH complex subunit 4)
- zfyve16 (zinc finger, FYVE domain containing 16)
- zfyve9a (zinc finger, FYVE domain containing 9a)
- zfyve9b (zinc finger, FYVE domain containing 9b)

Further genes annotated to more specific terms (85):
aktip ankfy1 becn1 bet1l bloc1s6 ccdc22 chmp1a chmp1b chmp2a chmp2ba chmp2bb chmp3 chmp4ba chmp4bb chmp5b chmp6b chmp7 clstn1 dennd10 dennd1a dennd1c dennd5a dop1b ehbp1 ehd2a
ehd3 eipr1 erbin evi5a fhip1b grip1 heatr5a heatr5b hook1 leprot lmtk2 lrrc7 micall2b mvb12a prepl ptpn23a ptpn23b rab11a rab11fip3 rab11fip4a rab11fip4b rab13 rab14l rab41 rab44
rab9b scrib si:dkey-82f1.1 slc66a2 snf8 snx16 snx17 snx1a snx30 snx6 snx7 snx8a snx8b tbc1d23 tbc1d5 trappc2 trappc2l trarg1a vcp vps25 vps26a vps26b vps26bl vps29 vps35
vps35l vps36 vps50 vps51 vps52 vps53 vta1 vti1a wdr81 wdr91

Identifier: GO:0016197
Synonyms: endosome localisation
Parent terms: is a vesicle-mediated transport; is a intracellular transport
Child terms with annotated genes: endocytic recycling (35); endosome transport via multivesicular body sorting pathway (20); retrograde transport, endosome to Golgi (32); trans-Golgi network to recycling endosome transport (1); vesicle-mediated transport between endosomal compartments (9); synaptic vesicle endosomal processing (3)
